Organism: Caenorhabditis elegans
Source: Gene Ontology annotations
Aspect: molecular function
Evidence codes: IDA direct assay

Genes annotated directly (1):
- sir-2.1: enables, IDA PMID:19380489; IDA PMID:23438705

GO term: histone H4K deacetylase activity
Removal of an acetyl group from a lysine residue in a histone H4.
Identifier: GO:0141051
Parent terms: is a histone deacetylase activity
Child terms with annotated genes: histone H4K16 deacetylase activity, NAD-dependent (1)
